Organism: Homo sapiens
Source: Harmonizome dataset Pathway Commons Protein-Protein Interactions
Set type: interacting protein
Association: protein-protein associations from low-throughput or high-throughput protein-protein interaction data
Measurement: association by data aggregation

Genes (558):
ABCF1, ABCF3, ACIN1, ACTB, ACTL6A, ACTR1A, ACTR2, ADNP, AFG2A, AFG2B, AHNAK, ALDH3A2, ANAPC1, ANLN, ANXA7, AP1B1, AP3B1, APBB1IP, API5, AQR, ARAP1, ARCN1, ARF4, ARF5, ARFGEF2,
ARHGEF1, ARHGEF2, ARID1A, ATM, ATR, ATRX, AURKA, AURKB, BABAM1, BAZ1A, BCAS2, BCL7C, BCLAF1, BLM, BRD8, BRIX1, BTAF1, BUB1, BUB1B, BUB3, BZW1, BZW2, CAND1, CAPG, CAPZA1,
CCNB1, CCNB2, CCNT1, CCT2, CCT3, CCT4, CCT5, CCT6A, CCT7, CCT8, CDC16, CDC23, CDC27, CDC5L, CDC73, CDCA5, CDK1, CDK12, CDK3, CDK9, CDKN2AIP, CHD1L, CHD3, CHD4, CHD7,
CHD8, CHEK1, CHERP, CKAP5, CLP1, CLU, CNOT1, COPA, COPB1, COPB2, COPG1, COPG2, COPS3, COPS5, COPS6, CPNE3, CPSF1, CPSF2, CPSF3, CPSF4, CPSF7, CSE1L, CSK, CSTF3, CTNNA1,
CTTN, CUL1, DCTN1, DCTN2, DDX1, DDX17, DDX19A, DDX19B, DDX21, DDX23, DDX39A, DDX39B, DDX3X, DDX41, DDX42, DDX46, DDX5, DEPDC7, DHX15, DHX8, DHX9, DIAPH1, DIAPH3, DIDO1, DMAP1,
DNAJA1, DNAJC13, DNM1L, DNM2, DOCK1, DOCK2, DPF2, DRG1, DSP, DYNC1H1, DYNC1LI2, EBNA1BP2, EEF1A1, EEFSEC, EFTUD2, EHD1, EHD4, EIF2S1, EIF2S2, EIF2S3, EIF3E, EIF3G, EIF3H, EIF3I, EIF3L,
EIF4A1, EIF4A3, EIF4G2, EIF5B, ELAVL1, ENAH, EPPK1, EPS8L2, ESCO1, ESCO2, ESPL1, ETF1, ETV6, EXOC1, EXOC2, EXOC3, EXOC4, EXOC5, EXOC7, EXOSC10, EXOSC6, FANCI, FASN, FEN1, FERMT1,
FHOD1, FIP1L1, FUBP1, FUS, FYTTD1, G3BP2, GATAD2A, GATAD2B, GCN1, GEMIN4, GNA14, GSDME, GSPT1, GTF2I, GTF3C1, GTF3C2, GTF3C3, GTF3C4, GTPBP4, GULP1, HBS1L, HDAC1, HDAC2, HDAC8, HDLBP,
HELLS, HIP1R, HIRA, HLTF, HMGA1, HNRNPA0, HNRNPA1, HNRNPA2B1, HNRNPA3, HNRNPAB, HNRNPC, HNRNPD, HNRNPF, HNRNPH1, HNRNPK, HNRNPM, HNRNPR, HNRNPU, HSP90AA1, HSP90AB1, HSP90B1, HSPA12A, HSPA5, HSPA8, HSPB1,
HSPD1, HTATSF1, IK, ILF2, ILF3, ILK, INTS1, INTS12, INTS13, INTS3, IPO5, IPO9, IQGAP1, KDM1A, KHDRBS1, KIF11, KIF21A, KIF27, KIF2C, KIF4A, KIFBP, KMT2D, KPNA1, KPNA2, KPNB1,
KTI12, LDLRAP1, LIMS1, LMNA, LRRC40, LRRC47, LRWD1, LUC7L2, MAD1L1, MAGED2, MAP2K2, MAP2K3, MAP2K7, MATR3, MBD3, MDN1, MED4, METTL13, MISP, MLH1, MLKL, MORF4L1, MORF4L2, MRE11, MSH2,
MSH6, MTA2, MVP, MYH9, MYO15B, NACC1, NBN, NCAPD2, NCAPG, NCAPH, NCOR1, NCOR2, NDC80, NELFB, NELFCD, NFIC, NIBAN2, NIPBL, NOLC1, NONO, NR2C2, NR2F2, NR2F6, NRF1, NSF,
NSMCE2, NSUN5, NUCLEOLIN, NUDC, NUF2, NUP153, NUP155, NUP37, OLA1, ORC2, ORC3, OXSR1, PABPC1, PABPN1, PAK1, PAK4, PARP4, PARVA, PARVB, PAXIP1, PBRM1, PCBP2, PCF11, PDCD6IP, PDLIM7,
PDS5A, PDS5B, PELP1, PFKM, PFKP, PHGDH, PICALM, PIK3R4, PKN2, PKP3, PLEC, PLK1, PLRG1, PNN, POGZ, POLD1, POLE, POLR1C, POLR2A, POLR2E, PPP1CA, PPP1R12A, PPP2R1A, PPP2R1B, PRKAG1,
PRKDC, PRPF19, PRPF40A, PRPF6, PRPF8, PSMC1, PSMC2, PSMC3, PSMC4, PSMC5, PSMC6, PSMD1, PSMD11, PSMD12, PSMD13, PSMD2, PSMD3, PTBP1, PUF60, PUM2, PURA, PWP1, RACGAP1, RAD18, RAD21,
RAD50, RAE1, RALY, RANBP2, RANGAP1, RBBP5, RBBP7, RBM10, RBM14, RBM15, RBM17, RBM39, RBM4, RBM45, RBMX, RCOR1, RFC2, RFC3, RFC4, RFC5, RIF1, RING1, RIOK1, RNF2, ROCK2,
RPA1, RPA2, RPA3, RPL12, RPL13, RPL19, RPL22, RPL23A, RPL3, RPL31, RPL36, RPL4, RPL7A, RPL8, RPLP0, RPS14, RPS18, RPS19, RPS25, RPS3, RPS6KA4, RPS6KB2, RTCB, RUVBL1, RUVBL2,
SART1, SCYL2, SEC23B, SEC31B, SEH1L, SEPTIN7, SEPTIN9, SETX, SF3A1, SF3A3, SF3B1, SF3B2, SF3B3, SF3B4, SFPQ, SGO1, SHOC2, SHROOM3, SMARCA2, SMARCA5, SMARCAD1, SMARCB1, SMARCC1, SMARCC2, SMARCD1,
SMARCE1, SMC1A, SMC2, SMC3, SMC4, SMCHD1, SMN2, SND1, SNRNP200, SNRNP40, SNRNP70, SNRPB2, SNRPD3, SNUPN, SNW1, SPECC1, SPTAN1, SPTBN1, SQSTM1, SRP19, SRP54, SRP68, SRP72, SRRM1, SRRM2,
SRSF1, SRSF11, SRSF2, SRSF3, SRSF5, SRSF6, SRSF7, STAG1, STAG2, SUGT1, SUMO2, SUPV3L1, SYMPK, SYNCRIP, TAF12, TAF9, TAOK1, TARDBP, TBL1XR1, TCP1, THOC1, THOC2, THRAP3, TIAL1, TLN1,
TMOD3, TMPO, TOX4, TRAP1, TRIM28, TRIP12, TRIP13, TRUB1, TSG101, TTK, TUBA3E, TUBA4A, TUBB, TUBB1, TUBB3, TUBB4B, TUBG1, TUBGCP2, TUBGCP3, TUFM, TWF1, U2AF1, U2AF2, U2SURP, UBA5,
UBC, UBE2M, UBE2N, UBE2Q1, UBL4A, UCHL5, UNC45A, UPF1, UPF2, USP10, USP15, USP39, USP48, VASP, VCP, VIM, VPS16, VPS33B, VRK1, WDR18, WDR33, WDR5, WIZ, WRAP53, XPO6,
XRCC6, XRN1, XRN2, YBX3, YTHDC2, YY1, ZNF326, ZNF638

Gene set: WAPAL
wings apart-like homolog (Drosophila).  (NCBI Entrez Gene Database, 23063)
Link: http://www.ncbi.nlm.nih.gov/gene/23063
